C1orf210 (Homo sapiens): relations recorded in MSigDB transcription factor motif sets

C1orf210 has its expression controlled by AR; ELK1; HNF4A; JUN; MYOD1; SP1; TCF12; TCF3.